ribonucleoside triphosphate phosphatase activity
Mus musculus, Gene Ontology annotations

Catalysis of the reaction: a ribonucleoside triphosphate + H2O = a ribonucleoside diphosphate + H+ + phosphate.

Identifier: GO:0017111
Synonyms: NTPase activity
Parent terms: is a pyrophosphatase activity
Child terms with annotated genes: GTPase activity (328); ATP hydrolysis activity (423); CTPase activity (8); ITPase activity (3)
Aspect: molecular function
Further genes annotated only to more specific terms: 724
Evidence codes: EXP inferred from experiment; IBA biological aspect of ancestor; IDA direct assay; IEA electronic annotation; ISO sequence orthology; ISS sequence or structural similarity

Genes annotated directly (16):
- Entpd8 (ectonucleoside triphosphate diphosphohydrolase 8): enables, IDA PMID:15122917; IBA; ISO; IEA
- Entpd4 (ectonucleoside triphosphate diphosphohydrolase 4): enables, IEA; ISS; IBA; ISO
- Entpd6 (ectonucleoside triphosphate diphosphohydrolase 6): enables, ISO; IEA
- Smpdl3a (sphingomyelin phosphodiesterase, acid-like 3A): enables, EXP PMID:26792860; IEA; ISO
- Entpd1 (ectonucleoside triphosphate diphosphohydrolase 1): enables, IDA PMID:11929769; ISS; IBA; ISO; 1 more
- Dhx29 (DExH-box helicase 29): enables, IEA; ISO
- Entpd7 (ectonucleoside triphosphate diphosphohydrolase 7): enables, IDA PMID:23241884; IEA; IBA; ISO; 1 more
- Abce1 (ATP-binding cassette, sub-family E member 1): enables, IEA; ISO
- Ddx3x (DEAD box helicase 3, X-linked): enables, ISO
- Dhx9 (DExH-box helicase 9): enables, ISS
- Entpd2 (ectonucleoside triphosphate diphosphohydrolase 2): enables, IDA PMID:11929769; EXP PMID:18404504; EXP PMID:9624117; IBA; 2 more
- Entpd3 (ectonucleoside triphosphate diphosphohydrolase 3): enables, IDA PMID:15130768; IBA; IEA; ISO
- Rhot1 (ras homolog family member T1): enables, IEA
- Rhot2 (ras homolog family member T2): enables, IEA
- Ntpcr (nucleoside-triphosphatase, cancer-related): enables, IEA; ISS; ISO
- Ddx20 (DEAD box helicase 20): enables, IEA; ISS; ISO
